Gene set: associative learning
Species: Homo sapiens
Database: Harmonizome dataset GO Biological Process Annotations 2023
Description: Learning by associating a stimulus (the cause) with a particular outcome (the effect). (Gene Ontology, GO_0008306)
Link: http://amigo.geneontology.org/amigo/term/GO_0008306
Set type: biological process
Association: gene-biological process associations from curated gene annotations
Measurement: association by literature curation

Genes (19):
- SLC6A1 (solute carrier family 6 member 1)
- GRIN1 (glutamate ionotropic receptor NMDA type subunit 1)
- SHANK1 (SH3 and multiple ankyrin repeat domains 1)
- ABCA7 (ATP binding cassette subfamily A member 7)
- DRD2 (dopamine receptor D2)
- FOXB1 (forkhead box B1)
- TAFA2 (TAFA chemokine like family member 2)
- NF1 (neurofibromin 1)
- NETO1 (neuropilin and tolloid like 1)
- LGMN (legumain)
- DRD1 (dopamine receptor D1)
- CLN3 (CLN3 lysosomal/endosomal transmembrane protein, battenin)
- DRD3 (dopamine receptor D3)
- MAP1A (microtubule associated protein 1A)
- APP (amyloid beta precursor protein)
- RGS14 (regulator of G protein signaling 14)
- CHRNB2 (cholinergic receptor nicotinic beta 2 subunit)
- ADCY3 (adenylate cyclase 3)
- BRSK1 (BR serine/threonine kinase 1)
